Organism: Homo sapiens
Source: Gene Ontology annotations
Aspect: biological process
Evidence codes: IDA direct assay; IEA electronic annotation; ISS sequence or structural similarity; TAS traceable author statement

Genes annotated directly (7):
- SLC18A1 (solute carrier family 18 member A1): involved in, IDA PMID:23337945
- SLC22A1 (solute carrier family 22 member 1): involved in, IDA PMID:24688079; IEA
- SLC22A2 (solute carrier family 22 member 2): involved in, IDA (part of neurotransmitter transport) PMID:9687576; TAS
- SLC22A3 (solute carrier family 22 member 3): involved in, IDA (has target start location external side of plasma membrane; has target end location cytoplasmic side of plasma membrane) PMID:20858707
- SLC29A4 (solute carrier family 29 member 4): involved in, IDA PMID:20858707; ISS (occurs in brain); IEA
- SLC6A2 (solute carrier family 6 member 2): acts upstream of or within, IDA PMID:16024787 | involved in, ISS (occurs in brain); IEA
- SLC6A3 (solute carrier family 6 member 3): involved in, IEA

GO term: norepinephrine uptake
The directed movement of norepinephrine into a cell, typically presynaptic neurons or glial cells. Norepinephrine (3,4-dihydroxyphenyl-2-aminoethanol) is a hormone secreted by the adrenal medulla and a neurotransmitter in the sympathetic peripheral nervous system and in some tracts of the CNS. It is also the biosynthetic precursor of epinephrine.
Identifier: GO:0051620
Synonyms: levarterenol reuptake; levarterenol uptake; noradrenaline reuptake; noradrenaline uptake; norepinephrine import; norepinephrine reuptake
Parent terms: is a catecholamine uptake
